clavicle pre-cartilage condensation
Mus musculus, Alliance of Genome Resources curated wild-type expression

Identifier: EMAPA:18026
Parent terms: is a pectoral-thoracic pre-cartilage condensation; part of thoracic segment skeleton
Aspect: anatomical structure

Genes expressed here (8):
- Timp1 (tissue inhibitor of metalloproteinase 1): (TS21, RNA in situ) PMID:1480037; (TS21, RNA in situ) PMID:2120112
- Col2a1 (collagen, type II, alpha 1): (TS21, RNA in situ) PMID:9286593
- Sox9 (SRY (sex determining region Y)-box 9): (TS21, RNA in situ) PMID:9286593; (TS21, immunohistochemistry) PMID:35557949
- Dtna (dystrobrevin alpha): (TS21, immunohistochemistry) PMID:15261837
- Col1a1 (collagen, type I, alpha 1): (TS21, RNA in situ) PMID:9286593
- Chrdl1 (chordin-like 1): (TS21, RNA in situ) PMID:11401399
- Pth1r (parathyroid hormone 1 receptor): (TS21, RNA in situ) PMID:7524627
- Bmp7 (bone morphogenetic protein 7): (TS21, RNA in situ) PMID:7490098
